Disease: polycystic liver disease
Species: Xenopus tropicalis
Database: Alliance of Genome Resources disease annotations
Description: A liver disease that is characterized by the presence of multiple cysts located in the liver.
Identifier: DOID:0050770
Synonyms: congenital cystic disease of liver; congenital cystic liver disease; congenital hepatic cyst; fibrocystic liver disease
Parent terms: is a autosomal dominant disease; is a liver disease; is a Cysts
Child terms with annotated genes: polycystic liver disease 2 (1); polycystic liver disease 3 (1); polycystic liver disease 4 (1); polycystic liver disease 1 (3)
Evidence codes: IEA electronic annotation

Associated genes (6):
- ganab (glucosidase II alpha subunit): implicated via orthology, IEA based on GANAB (Hsa)
- pkd1 (polycystin 1, transient receptor potential channel interacting): implicated via orthology, IEA based on pkd1a (Dre)
- pkhd1 (PKHD1 ciliary IPT domain containing fibrocystin/polyductin): implicated via orthology, IEA based on Pkhd1 (Rno)
- prkcsh (PRKCSH beta subunit of glucosidase II): implicated via orthology, IEA based on Prkcsh (Mmu), prkcsh (Dre)
- sec63 (SEC63 homolog, protein translocation regulator): implicated via orthology, IEA based on sec63 (Dre)
- ucp2 (uncoupling protein 2 (mitochondrial, proton carrier)): implicated via orthology, IEA based on Ucp2 (Mmu)

Further genes annotated to more specific terms (3):
- alg8 (ALG8, alpha-1,3-glucosyltransferase)
- lrp5 (LDL receptor related protein 5)
- hdac6 (histone deacetylase 6)
